# negative regulation of mitotic nuclear division

Organism: Homo sapiens
Source: Gene Ontology annotations
Aspect: biological process
Evidence codes: IBA biological aspect of ancestor; IDA direct assay

Any process that stops, prevents or reduces the rate or extent of mitosis. Mitosis is the division of the eukaryotic cell nucleus to produce two daughter nuclei that, usually, contain the identical chromosome complement to their mother.

Genes annotated directly (6):
- TOM1L2 (target of myb1 like 2 membrane trafficking protein): involved in, IDA PMID:16479011
- BMP4 (bone morphogenetic protein 4): involved in, IDA PMID:17244894
- BMP7 (bone morphogenetic protein 7): involved in, IDA PMID:17244894
- NME6 (NME/NM23 nucleoside diphosphate kinase 6): involved in, IDA PMID:10618642; IBA
- TOM1L1 (target of myb1 like 1 membrane trafficking protein): involved in, IDA PMID:16479011
- CHEK1 (checkpoint kinase 1): involved in, IDA PMID:15311285

Further genes annotated to more specific terms (32):
- BUB1B (BUB1 mitotic checkpoint serine/threonine kinase B)
- MAD1L1 (mitotic arrest deficient 1 like 1)
- KNTC1 (kinetochore associated 1)
- BUB1 (BUB1 mitotic checkpoint serine/threonine kinase)
- SPC24 (SPC24 component of NDC80 kinetochore complex)
- TPR (translocated promoter region, nuclear basket protein)
- IK (IK cytokine)
- PLK1 (polo like kinase 1)
- SPC25 (SPC25 component of NDC80 kinetochore complex)
- TTK (TTK protein kinase)
- SPDL1 (spindle apparatus coiled-coil protein 1)
- ATM (ATM serine/threonine kinase)
- FBXO5 (F-box protein 5)
- ZW10 (zw10 kinetochore protein)
- MAD2L2 (mitotic arrest deficient 2 like 2)
- ZWILCH (zwilch kinetochore protein)
- TRIP13 (thyroid hormone receptor interactor 13)
- BUB3 (BUB3 mitotic checkpoint protein)
- USP44 (ubiquitin specific peptidase 44)
- CENPF (centromere protein F)
- HASPIN (histone H3 associated protein kinase)
- ZWINT (ZW10 interacting kinetochore protein)
- APC (APC regulator of Wnt signaling pathway)
- RAD21 (RAD21 cohesin complex component)
- NUF2 (NUF2 component of NDC80 kinetochore complex)
- MAD2L1 (mitotic arrest deficient 2 like 1)
- BIRC5 (baculoviral IAP repeat containing 5)
- TEX14 (testis expressed 14, intercellular bridge forming factor)
- KLHL22 (kelch like family member 22)
- ZNF207 (zinc finger protein 207)
- CDC20 (cell division cycle 20)
- NDC80 (NDC80 kinetochore complex component)

Identifier: GO:0045839
Synonyms: down regulation of mitosis; down-regulation of mitosis; downregulation of mitosis; negative regulation of mitosis
Parent terms: is a regulation of mitotic nuclear division; is a negative regulation of cell cycle process; is a negative regulation of mitotic cell cycle; is a negative regulation of nuclear division
Regulates: negatively regulates mitotic nuclear division
Child terms with annotated genes: negative regulation of mitotic metaphase/anaphase transition (32)
